# Highly expressed in Thymocyte CD4 CD8

Organism: Rattus norvegicus
Source: miEAA, Cellular miRNAome Highly expressed mature

microRNAs (9):
rno-miR-181a-5p, rno-let-7f-5p, rno-miR-181b-5p, rno-miR-16-5p, rno-miR-142-5p, rno-let-7c-5p, rno-miR-92a-3p, rno-miR-128-3p, rno-miR-191a-5p
